# chromosome passenger complex localization to kinetochore

Organism: Arabidopsis thaliana
Source: Gene Ontology annotations
Aspect: biological process
Evidence codes: IBA biological aspect of ancestor

A cellular protein complex localization that acts on a chromosome passenger complex; as a result, the complex is transported to, or maintained in, a specific location at the kinetochore. A chromosome passenger complex is a protein complex that contains the BIR-domain-containing protein Survivin, Aurora B kinase, INCENP and Borealin, and coordinates various events based on its location to different structures during the course of mitosis.

Genes annotated directly (1):
- AT1G19880 (Regulator of chromosome condensation (RCC1) family protein): involved in, IBA

Identifier: GO:0072356
Synonyms: chromosomal passenger complex localization to kinetochore; CPC complex localization to kinetochore; CPC localization to kinetochore
Parent terms: is a protein-containing complex localization; is a protein localization to kinetochore
